Organism: Homo sapiens
Source: miEAA, miRTarBase mature

microRNAs (50):
hsa-miR-1238-5p, hsa-miR-1273h-5p, hsa-miR-1287-5p, hsa-miR-149-3p, hsa-miR-26a-5p, hsa-miR-3065-5p, hsa-miR-30a-5p, hsa-miR-30b-3p, hsa-miR-30c-1-3p, hsa-miR-30c-2-3p, hsa-miR-3122, hsa-miR-3135b, hsa-miR-3163, hsa-miR-324-3p, hsa-miR-3614-5p, hsa-miR-3681-5p, hsa-miR-3689a-3p, hsa-miR-3689b-3p, hsa-miR-3689c, hsa-miR-3692-5p, hsa-miR-382-5p, hsa-miR-383-3p, hsa-miR-3913-5p, hsa-miR-4481, hsa-miR-450a-1-3p,
hsa-miR-4719, hsa-miR-4728-5p, hsa-miR-4745-5p, hsa-miR-4758-5p, hsa-miR-505-3p, hsa-miR-576-5p, hsa-miR-6077, hsa-miR-6089, hsa-miR-615-3p, hsa-miR-6500-3p, hsa-miR-6513-5p, hsa-miR-6779-5p, hsa-miR-6780a-5p, hsa-miR-6785-5p, hsa-miR-6788-5p, hsa-miR-6799-5p, hsa-miR-6849-5p, hsa-miR-6883-5p, hsa-miR-7-5p, hsa-miR-7106-5p, hsa-miR-7159-5p, hsa-miR-7849-3p, hsa-miR-7854-3p, hsa-miR-7977, hsa-miR-887-5p

microRNA set: PNMA2
